Organism: Mus musculus (genes given as human orthologs)
Source: Harmonizome dataset MPO Gene-Phenotype Associations
Set type: phenotype
Association: gene-phenotype associations from phenotyping studies of knockout mice
Measurement: association by various assays depending on phenotype

Genes (23):
- NOS1 (nitric oxide synthase 1)
- SOD1 (superoxide dismutase 1)
- SIRT1 (sirtuin 1)
- JUND (JunD proto-oncogene, AP-1 transcription factor subunit)
- LHCGR (luteinizing hormone/choriogonadotropin receptor)
- VIP (vasoactive intestinal peptide)
- NTRK2 (neurotrophic receptor tyrosine kinase 2)
- PROP1 (PROP paired-like homeobox 1)
- AR (androgen receptor)
- GNRH1 (gonadotropin releasing hormone 1)
- FSHB (follicle stimulating hormone subunit beta)
- GNRHR (gonadotropin releasing hormone receptor)
- INHA (inhibin subunit alpha)
- FOXN1 (forkhead box N1)
- KISS1R (KISS1 receptor)
- ACVR2A (activin A receptor type 2A)
- CDK4 (cyclin dependent kinase 4)
- NPEPPS (aminopeptidase puromycin sensitive)
- AMH (anti-Mullerian hormone)
- LIN28A (lin-28 RNA binding posttranscriptional regulator A)
- KISS1 (KiSS-1 metastasis suppressor)
- NHLH2 (nescient helix-loop-helix 2)
- CGA (glycoprotein hormones, alpha polypeptide)

Set: decreased circulating follicle stimulating hormone level
less than expected blood concentration of the hormone that, in females, stimulates the graafian follicles of the ovary and assists in follicular maturation and the secretion of estradiol; in the male it stimulates the epithelium of the seminiferous tubules and is partly responsible for spermatogenesis (Mammalian Phenotype Ontology, MP_0002790)
Link: http://www.informatics.jax.org/searches/Phat.cgi?id=MP:0002790
